# 1,5-bis(2,3-dimethoxyphenyl)penta-1,4-dien-3-one

Organism: Homo sapiens
Source: Harmonizome dataset CTD Gene-Chemical Interactions
Set type: chemical
Association: gene-chemical associations by manual literature curation
Measurement: association by literature curation

Genes (8):
- JUN (Jun proto-oncogene, AP-1 transcription factor subunit)
- CASP9 (caspase 9)
- CASP3 (caspase 3)
- TP53 (tumor protein p53)
- XBP1 (X-box binding protein 1)
- DDIT3 (DNA damage inducible transcript 3)
- ATF4 (activating transcription factor 4)
- HSPA5 (heat shock protein family A (Hsp70) member 5)

Link: http://ctdbase.org/detail.go?type=chem&acc=C560296
